Organism: Mus musculus (genes given as human orthologs)
Source: Harmonizome dataset Allen Brain Atlas Adult Mouse Brain Tissue Gene Expression Profiles
Set type: tissue
Association: gene-tissue associations by differential expression of gene across tissues
Measurement: gene expression by in situ hybridization

High expression (620):
BBOF1, IFT43, C11orf24, OR6F1, TMEM61, GPX2, SOX5, DFFB, LGALS2, ATAD3A, CST3, SLC28A3, TRPM7, USP39, CRIP3, GDAP1L1, SYCP2, SF3B2, WASHC5, HSPA4L, TONSL, USP20, HADHB, COG5, FAM135A,
GLRA2, DPYSL2, TCAIM, CLPTM1, NAP1L4, REL, IBTK, PMEPA1, FBXO33, TOR2A, PRDM11, MSGN1, DDX59, LIPT2, DBH, MAP2K7, TMX2, CASTOR2, PRKDC, NDC1, LEMD3, CA5A, CSGALNACT2, PM20D1, GADD45GIP1,
TC2N, MUL1, DSTYK, PPA1, GTF2E1, SRSF9, OVGP1, PSTK, STAU2, MAST2, FNDC5, AQP11, NELFB, ATG2B, RNF217, RFXANK, METTL15, STARD9, COL11A2, ABHD2, ZNF397, BATF, MID1, RAB33B, FAM81B,
SV2A, SERPINF1, WRAP53, SLC16A1, TSPYL4, RP2, SARAF, LAMB1, CHCHD10, FOXA3, CCT3, PLEKHA8, DMRTA1, TYMP, OSGIN2, KLHL38, STX17, PC, PHOX2A, CFLAR, KRT18, DDX21, PARN, SRP68, ATP13A2,
CLEC12B, RHOQ, NDUFA3, CYP7A1, RLN3, ATL3, TRIM66, LY6G5B, GRSF1, NMNAT1, CEPT1, ZNF112, GTF2F1, TMEM192, SRP19, RIT2, ZNRF4, LOC728392, OR51I2, KPNB1, TFAM, RPS27A, TSPAN32, NT5C3B, ACAD11,
COX11, DCUN1D1, PSMC1, CDV3, DISP1, ZNF622, LRRC47, TADA2B, C14orf119, RABGAP1, FRMPD1, CYB561, MAP1LC3B, EIF3K, MRPL18, ATG2A, RAVER1, ZNF142, GABPB1, PRKAR2A, SLC35B3, SLC6A2, MTRF1L, NDUFA7, APMAP,
FRY, DESI2, RNF141, NUDCD1, SAE1, FBXO9, MRPS10, RALGPS1, BOLA1, PCDHGA3, MRM1, PKD2L1, MIEF1, SDAD1, COBLL1, C16orf86, CTSV, ZNF276, NECAP1, FAM162A, C6orf118, AGAP3, MARCHF11, MUS81, SPTSSA,
TBXAS1, AP3M1, DDX24, CLDN1, PRPF18, SCPEP1, TMEM207, CHRNA1, TBL1XR1, PDZD7, HAGHL, PATJ, SH3GL1, MSH3, PRORP, IGFBP2, VLDLR, ALDH1A3, EIF3H, AP1G1, TAB3, PLEKHN1, BLOC1S1, COPRS, TRAPPC8,
SLC23A2, MOCS2, IFNLR1, MRPL49, ISCA2, PCOLCE2, TCN2, CD84, AKR1B1, AKT1, ELAVL1, LIMD1, FNDC8, RIDA, ZNF35, HEPACAM2, MAP1LC3A, PLAC8, CAND1, KRT34, TBC1D15, IGSF23, OLIG3, USP29, ZFYVE16,
ACY3, SERAC1, AGO1, UBE2J1, SOSTDC1, TAFAZZIN, NOM1, MGAT4B, KIF17, KLHL9, ZNF180, SNX32, UGT1A6, TRMT2B, RP1, IGDCC4, MROH9, PGPEP1L, ELOVL7, RXFP4, GEMIN7, C4orf51, ATP5MK, CLDN23, SRP72,
LIN7C, FAN1, CLCN7, PABIR1, JAG2, PRMT3, PGCKA1, PBDC1, PHB1, MRPL24, BMP6, SIGLEC8, EVX1, ZUP1, TTC38, CREBL2, GORASP2, SPSB1, TOR1AIP1, ANKS3, ZNF329, TAFA5, MAP3K4, DMAC2, CCT5,
TMEM253, TRMT112, XRRA1, LIN52, DTNBP1, RPS16, TLN1, NOX1, SNX30, GGA3, DGAT1, CRISP1, PSMG1, FASTKD3, AGPAT3, BBS1, ADPRM, SSBP3, SC5D, PYROXD1, OR4N5, PGM3, MIER3, TTC9C, TRIM7,
ASB14, CAB39L, NUCB1, SLC25A39, AVPR2, PHKG2, EIF3J, PREP, TMED3, SUSD3, RAP1GAP, DES, STX7, PALM2AKAP2, TMEM72, HIGD2A, CYP2S1, DRG2, NAP1L3, PWWP3B, MICALL2, ESD, ATP5MG, TMEM165, DAND5,
ATP8B1, DNM1L, SLC25A10, PBRM1, LETM2, P2RX5, KNTC1, MOB4, ODAM, APBA3, CYP4F2, ADGRV1, OC90, CDX4, VAT1, MDH1, BBS5, CRIPT, AZGP1, TET2, SLC35G2, ALDH5A1, NXPE3, HEATR3, UQCR11,
SELENOS, RSPH14, NSMAF, SLC31A1, RASSF6, KLHL29, ZEB1, CATSPER2, SCAPER, SNTB1, MAST4, ZWINT, KDM4D, ZNF585A, SLC1A4, ITPKB, PIF1, KLHL32, RASSF4, INO80D, VAT1L, C3orf52, ALOX12, TAF6, FAM216B,
USP34, SMARCC2, AP3B2, CAPN15, TM9SF4, NKPD1, LRRC72, APLP2, GHRH, UQCR10, THOC7, DGUOK, TRAF7, AGR3, PANX2, EYA2, CYS1, GTF2A1L, GSTO1, NSD2, CLMB, TMPRSS11A, PPTC7, YPEL4, BOD1L1,
EXOC4, MRS2, FLYWCH2, NHLH2, CDAN1, MAEL, COL9A2, SOX21, EMX2, CSNK1G2, KLHDC10, RNF14, DNA2, RRM2B, MRPL9, MAVS, GABPA, MKKS, AMPD2, KLHDC9, ZSCAN30, ZNF593, THOC5, CRYBG2, SLC9D1,
KDM5D, P3H2, ALKBH1, OTP, CEP41, SRSF10, ANKRD46, TPCN1, MCM9, ALDH2, TSPAN12, TFF3, BICD1, DOP1A, COX7B, COA3, RLIM, ERMARD, ZFP69, ITSN2, PHYKPL, TXLNG, EMB, COA4, NEK9,
KLK7, CCDC174, PKN3, SMCO2, SHARPIN, NAGLU, PSMB9, RNF166, UBR4, C1QB, DDX5, RPA2, SUDS3, GUK1, ZYG11A, LMNTD2, SLC22A17, SMARCA5, NXN, SCAP, INS, ZNF398, INTS4, SMPDL3A, RAB22A,
NDUFB8, TMED10, CCL3L3, RPL28, DHX35, CSK, TEX9, CCDC89, SAMD15, ELAPOR2, TBATA, DACH1, ANKS1A, RBL2, NACC1, USP19, UCK1, ASB1, CCT2, UBE2D2, C8orf82, CRAMP1, FEM1B, RPP14, BEND3,
STK39, SDHB, BICD2, NDUFA9, MIER1, TFRC, PNPO, NFE2L1, RUSF1, CCDC117, LARS1, GCNT2, TTN, NT5C3A, PSME3IP1, NDUFB5, EPGN, GRIP1, KLHL12, KRT82, ARMCX5, SMG8, PEX16, SRI, CHCHD4,
CIAPIN1, IFT81, EBPL, SHLD1, ADCY3, ABCA4, GKAP1, CLN8, SH2D3C, JAK3, FAM227A, PRODH2, NPLOC4, GPA33, ADNP, LMNA, POLR3K, MISO1, RIMOC1, TMEM225, KPLCE, LAPTM5, NSDHL, DIP2C, CAPZA3,
SGSM2, MRPL17, CUL4A, NFX1, TXNRD1, LRRC71, TIMM22, OSTN, ERLIN2, TBC1D9, MBTD1, MAP6, FBXO41, MSH5, TRAPPC4, CTIF, TJP3, ALKBH5, CCDC38, PPP2R3C, TMEM87B, DMBX1, TMEM186, HMX1, SDK1,
ZNF664, GAN, SMG1, ADAMTSL4, TTLL5, OSBPL7, PIM2, FAM229B, CCND3, MAP1S, NSG1, ITPKC, ENPP4, SPECC1L, ZKSCAN5, LAMA1, CAND2, PSME3, TMEM69, CFAP97, GALNTL5, CLK2, TYSND1, SHOC2, SLC24A5,
SLC25A17, MLLT1, PAX4, CCDC169-SOHLH2, BOD1, GLRX3, GNPDA2, KIF9, GRK4, RPS17, SGO1, ABRAXAS2, SMIM23, WDR73, CIB3, SFXN4, STX12, LRRC46, VSIG10, SEMA3B

Low expression (366):
SMC4, TSPAN14, NCAPH, LIPG, PLA2G15, LPAR4, RAD51AP1, ATF7IP2, IL2RB, ZSWIM1, ZDHHC6, ARG1, PAN3, MAJIN, PPP1R9B, SLC66A1, POLR3H, CNGA1, NATD1, PKHD1L1, ZNF22, CBX2, ILF2, POU4F2, DHFR,
ZDHHC4, PRSS23, EEFSEC, CD5, BCL2L11, OR52B2, RNPC3, ATP6V0C, AP5M1, AADAT, HOXC12, DUOXA1, ZSWIM3, TMEM174, OR10S1, TMEM144, RPS6KB1, MAIP1, GARIN5B, KLHL10, FGD2, CDC20, TTC8, WNK2, TEP1,
GABRA5, CDK19, SYTL4, MTX1, ILKAP, THBD, TOMM6, AGPAT5, SLC35E2B, TENM4, EPN2, ADAM10, ESRP2, GRHL1, ZPR1, CIMIP5, MPZ, PCDHGB3, ISY1-RAB43, WDR36, FRZB, GSC, INF2, HTRA4, RMDN2,
PRMT2IP, PROC, RAD54B, LAP3, CCDC77, TMEM121B, ANGEL1, NFU1, OR1I1, SLC25A41, ZCCHC24, TXNL4B, PACRGL, RAB27A, CCDC59, SMG5, ERBB2, SP6, MPP3, OR10P1, OR9A2, C19orf25, MICAL1, HIVEP2, OPLAH,
CHST4, MAN1C1, GDF6, SAA2-SAA4, HSD3B7, RFC3, HIGD1C, SP3, EXTL3, SLC41A1, RCC1, SUSD6, SH3TC2, H2AC15, ICAM2, METAP2, ITGB7, OPN4, EIF4EBP2, FRMD6, SIRPB1, A1CF, CPA4, MYADM, HTRA1,
KRT15, FBLIM1, SYNGR4, PLEKHF1, FOXH1, COL7A1, ANGPT2, SKA2, CLCA2, DHRS11, AADAC, DAB1, CDKL5, RBPJL, APPBP2, SCN3A, SLA2, HOOK2, EDARADD, DERL2, TRIB1, ZNF623, PSMG3, SACK1E, DOK3,
ETV2, C14orf39, CCNT2, SLC6A6, ZMAT5, RETREG1, SQOR, SEBOX, ITM2B, APOH, LRRC40, PLEKHG5, GET3, VPS37C, TRPC6, ACSF3, VAX1, APOBEC3B, MISP, CIZ1, PRSS45P, GTF2E2, HORMAD2, XRN2, PLXNC1,
PPM1D, KLK12, ACOT12, SLC35D3, CD53, MFAP2, MGAT1, SERPINA1, OSBPL6, CD300E, FUBP1, LTF, SPINDOC, LCOR, SI, RBM4B, SSTR4, TCAP, TLR1, RHEBL1, C11orf68, BTG2, KCNMB4, NEURL3, TMA16,
GOLT1A, TIMMDC1, PCDHGB5, SMC5, POLR2H, BCL7C, ANKRD2, NOC2L, SLC68A1, MCEMP1, MTERF4, ABTB2, ARHGEF25, MED25, COL22A1, CZIB, PNPLA1, LHX2, DLG1, ACO1, CXCL13, HTRA3, CARD11, HBS1L, SLC38A11,
CYRIA, IL18R1, MOV10, SORCS3, BET1L, HOXB4, CYB5D2, SLC9A1, SMPD4, NHP2, NARS2, YIPF4, HARS2, SOWAHD, PHF21B, UNG, CDH16, PRKAG2, C6orf15, NUMB, CCR5, SPATA2L, BRD3, SSTR1, RPAP2,
ICOS, PRKD3, ARFIP2, NUP88, CCDC154, GPR150, BTBD3, ETV5, HES5, TAS1R1, NAT14, BTBD2, TRDMT1, CEP95, VPS51, RBM19, BKGD, PPP2R2C, FAM20A, SPMIP3, EFCAB7, BNC1, OR8H1, MED26, KCNH5,
NPAS4, EFHB, TBC1D10A, SLC9A2, AVPI1, CSNK2A1, P2RY12, ERN1, CINP, CCSAP, ZC3H3, CPSF3, ZBTB35, P2RX7, GSTA3, MMP1, GSC2, WNT10A, CHST9, SCAMP2, CCR10, PLSCR1, ETV4, FAM180A, CIDEA,
SSRP1, NTM, RP1L1, TRAF1, RNF40, ESPNL, NAB1, NABP2, SWSAP1, SLC16A11, SLC31A2, TERB1, PNMT, GAB3, SHISA5, MFAP5, DCTPP1, TMEM202, C1QTNF3, FBXL18, MRI1, MTMR12, SLC17A4, TNR, CRTC2,
GPN2, CD28, SBNO1, PLA2G2F, NXNL1, LOXL4, TMEM100, OMA1, SERBP1, PSMD4, LRRC30, RLBP1, FCRL1, ARHGDIA, PHF23, KIF2C, RIMS2, LOC152586, PIWIL1, ILK, ZC3H10, HHIPL2, TEX55, INPP1, ERO1B,
THAP1, SGCE, MPIG6B, GPR155, FREY1, TMEM39B, AVP, YTHDF3, ARHGEF17, CDHR5, MTPN, POP4, HK2, NDUFB7, IL36B, PRKAR2B

Gene set: periventricular stratum of r4Lim
